Curated Gene Ontology annotations of one organism
Evidence codes: ISS sequence or structural similarity

inositol-3-phosphate synthase activity (molecular function, GO:0004512)
- INPS1 (Inositol-3-phosphate synthase): enables, ISS

nucleus (cellular component, GO:0005634)
- INPS1: located in, ISS

Organism: Nicotiana paniculata
